positive regulation of interleukin-4 production
Mus musculus, miEAA, miRPathDB GO Biological process mature

microRNAs (6):
mmu-miR-148a-3p mmu-miR-148b-3p mmu-miR-152-3p mmu-miR-1960 mmu-miR-378a-3p mmu-miR-509-5p
